# TG(20:4(8Z,11Z,14Z,17Z)/22:5(7Z,10Z,13Z,16Z,19Z)/22:5(7Z,10Z,13Z,16Z,19Z))

Organism: Homo sapiens
Source: Harmonizome dataset HMDB Metabolites of Enzymes
Set type: metabolite
Association: protein-metabolite associations by manual literature curation
Measurement: association by literature curation

Genes (34):
- APOA1 (apolipoprotein A1)
- APOA4 (apolipoprotein A4)
- APOA5 (apolipoprotein A5)
- APOB (apolipoprotein B)
- APOC3 (apolipoprotein C3)
- APOE (apolipoprotein E)
- CD36 (CD36 molecule (CD36 blood group))
- CEL (carboxyl ester lipase)
- CES1 (carboxylesterase 1)
- CETP (cholesteryl ester transfer protein)
- CPT1A (carnitine palmitoyltransferase 1A)
- CPT1B (carnitine palmitoyltransferase 1B)
- CPT2 (carnitine palmitoyltransferase 2)
- DGAT1 (diacylglycerol O-acyltransferase 1)
- DGAT2 (diacylglycerol O-acyltransferase 2)
- LIPA (lipase A, lysosomal acid type)
- LIPC (lipase C, hepatic type)
- LIPE (lipase E, hormone sensitive type)
- LIPF (lipase F, gastric type)
- LIPG (lipase G, endothelial type)
- LPL (lipoprotein lipase)
- MGLL (monoglyceride lipase)
- MOGAT1 (monoacylglycerol O-acyltransferase 1)
- MOGAT2 (monoacylglycerol O-acyltransferase 2)
- MOGAT3 (monoacylglycerol O-acyltransferase 3)
- MTTP (microsomal triglyceride transfer protein)
- P4HB (prolyl 4-hydroxylase subunit beta)
- PLB1 (phospholipase B1)
- PNLIP (pancreatic lipase)
- PNLIPRP1 (pancreatic lipase related protein 1)
- PNLIPRP2 (pancreatic lipase related protein 2 (gene/pseudogene))
- PNPLA3 (patatin like domain 3, 1-acylglycerol-3-phosphate O-acyltransferase)
- PNPLA4 (patatin like domain 4, phospholipase and triacylglycerol lipase)
- SLC27A1 (solute carrier family 27 member 1)

Link: http://www.hmdb.ca/metabolites/HMDB55673
